Organism: Homo sapiens
Source: DSigDB
Evidence: approved drug, PubChem bioassay activity

Targets (1):
- ESR1 (estrogen receptor 1): Potency 54.4827 uM

Compound: praziquantel
